Organism: Arabidopsis thaliana
Source: Gene Ontology annotations
Aspect: molecular function
Evidence codes: IBA biological aspect of ancestor; IEA electronic annotation; IMP mutant phenotype

Genes annotated directly (1):
- LUT1 (Cytochrome P450 superfamily protein): enables, IMP PMID:8837513; IEA; IBA

GO term: carotene epsilon hydroxylase activity
Catalysis of the reaction: alpha-carotene + O2 + reduced [NADPH--hemoprotein reductase] = alpha-cryptoxanthin + H(+) + H2O + oxidized [NADPH--hemoprotein reductase]. Zeinoxanthin may also be used as the substrate, in which case lutein is produced.
Identifier: GO:0072374
Parent terms: is a oxidoreductase activity, acting on paired donors, with incorporation or reduction of molecular oxygen, reduced flavin or flavoprotein as one donor, and incorporation of one atom of oxygen
